Organism: Acinetobacter baumannii AB5075
Source: iModulonDB, dataset precise139
Method: independent component analysis of an RNA expression compendium
Expression variance explained: 0.88%

Member genes:
- ABUW_1344: iron-sulfur cluster-binding protein [Energy production and conversion]
- ABUW_1345: peptidase U32 [Post-translational modification, protein turnover,and chaperones]
- ABUW_1792: hypothetical protein [Function unknown]
- ybgT (ABUW_1793): cyd operon protein YbgT [Function unknown]
- cydB (ABUW_1794): cytochrome D ubiquinol oxidase, subunit II [Energy production and conversion]
- cydA (ABUW_1795): cytochrome D ubiquinol oxidase subunit I [Energy production and conversion]
- ABUW_1796: hypothetical protein
- ABUW_3583: putative outer membrane protein W [Cell wall/membrane/envelope biogenesis]

iModulon: cyd iModulon
Function: Consists of cyd operon
Category: Energy metabolism
